Organism: Schizosaccharomyces pombe
Source: Gene Ontology annotations
Aspect: cellular component
Evidence codes: IDA direct assay

Genes annotated directly (3):
- meu14 (sporulation specific PIL domain protein Meu14): is active in, IDA PMID:12759375
- npg1 (GTPase regulator): is active in, IDA (existence overlaps meiotic metaphase II) PMID:25146394; IDA (existence overlaps meiotic anaphase II) PMID:25146394
- psy1 (plasma membrane SNARE Psy1): is active in, IDA (existence overlaps meiotic prophase II) PMID:18550796

GO term: prospore membrane spindle pole body attachment site
The region of the prospore membrane to which the spindle pole body (SPB) is anchored; the prospore membrane extends from the SPB attachment site to surround the spore nucleus.
Identifier: GO:0070057
Synonyms: forespore membrane SPB attachment site; forespore membrane spindle pole body attachment site; prospore membrane SPB attachment site
Parent terms: is a cellular anatomical structure; part of prospore membrane
